# transporter complex (GO:1990351)

Organism: Homo sapiens
Source: miEAA, GO Annotations indirect mature

microRNAs (97):
- hsa-let-7b-5p
- hsa-miR-106a-5p
- hsa-miR-106b-5p
- hsa-miR-126-5p
- hsa-miR-1266-5p
- hsa-miR-1277-5p
- hsa-miR-135a-3p
- hsa-miR-151a-5p
- hsa-miR-151b
- hsa-miR-153-3p
- hsa-miR-16-2-3p
- hsa-miR-17-5p
- hsa-miR-195-3p
- hsa-miR-20a-5p
- hsa-miR-20b-5p
- hsa-miR-214-3p
- hsa-miR-25-3p
- hsa-miR-302a-3p
- hsa-miR-302b-3p
- hsa-miR-302c-3p
- hsa-miR-302d-3p
- hsa-miR-302e
- hsa-miR-3121-3p
- hsa-miR-3131
- hsa-miR-3153
- hsa-miR-32-5p
- hsa-miR-329-5p
- hsa-miR-338-5p
- hsa-miR-33a-3p
- hsa-miR-3609
- hsa-miR-3613-3p
- hsa-miR-3619-5p
- hsa-miR-362-5p
- hsa-miR-363-3p
- hsa-miR-3664-3p
- hsa-miR-367-3p
- hsa-miR-372-3p
- hsa-miR-373-3p
- hsa-miR-3940-5p
- hsa-miR-4307
- hsa-miR-4433a-3p
- hsa-miR-4446-5p
- hsa-miR-4477a
- hsa-miR-448
- hsa-miR-4507
- hsa-miR-4518
- hsa-miR-4699-5p
- hsa-miR-4722-5p
- hsa-miR-4778-3p
- hsa-miR-4795-3p
- hsa-miR-4796-3p
- hsa-miR-490-3p
- hsa-miR-495-5p
- hsa-miR-5009-3p
- hsa-miR-500a-5p
- hsa-miR-500b-5p
- hsa-miR-519d-3p
- hsa-miR-520a-3p
- hsa-miR-520b-3p
- hsa-miR-520c-3p
- hsa-miR-520d-3p
- hsa-miR-520e-3p
- hsa-miR-526b-3p
- hsa-miR-548ah-5p
- hsa-miR-5584-5p
- hsa-miR-5585-3p
- hsa-miR-561-3p
- hsa-miR-5687
- hsa-miR-576-3p
- hsa-miR-6079
- hsa-miR-611
- hsa-miR-6165
- hsa-miR-627-3p
- hsa-miR-629-5p
- hsa-miR-6510-5p
- hsa-miR-654-3p
- hsa-miR-665
- hsa-miR-671-3p
- hsa-miR-671-5p
- hsa-miR-6733-5p
- hsa-miR-6739-5p
- hsa-miR-6740-5p
- hsa-miR-6750-5p
- hsa-miR-6800-5p
- hsa-miR-6822-5p
- hsa-miR-6828-5p
- hsa-miR-6839-3p
- hsa-miR-6840-3p
- hsa-miR-6844
- hsa-miR-6894-5p
- hsa-miR-761
- hsa-miR-92a-3p
- hsa-miR-92b-3p
- hsa-miR-93-5p
- hsa-miR-944
- hsa-miR-9500
- hsa-miR-98-5p
